Organism: Drosophila melanogaster
Source: Alliance of Genome Resources disease annotations
Evidence codes: IEA electronic annotation

Associated genes (1):
- CG14543 (uncharacterized protein): implicated via orthology, IEA based on TSR2 (Hsa)

Disease: Diamond-Blackfan anemia 14 with mandibulofacial dysostosis
A Diamond-Blackfan anemia characterized by Diamond-Blackfan anemia, bilateral microtia, and cleft palate that has material basis in hemizygous mutation in the TSR2 gene on chromosome Xp11.22.
Identifier: DOID:0111897
Synonyms: DBA14; TSR2-RELATED CONDITION
Parent terms: is a X-linked recessive disease; is a Diamond-Blackfan anemia; is a Mandibulofacial Dysostosis
